Organism: Homo sapiens
Source: Harmonizome dataset DISEASES Text-mining Gene-Disease Association Evidence Scores 2025
Set type: disease
Association: gene-disease associations from automated text-mining of biomedical literature
Measurement: association by text-mining

Genes (20):
- NLRP13 (NLR family pyrin domain containing 13)
- NLRP11 (NLR family pyrin domain containing 11)
- DHRS2 (dehydrogenase/reductase 2)
- CRP (C-reactive protein)
- NLRP14 (NLR family pyrin domain containing 14)
- NLRP9 (NLR family pyrin domain containing 9)
- MRI1 (methylthioribose-1-phosphate isomerase 1)
- DNAAF1 (dynein axonemal assembly factor 1)
- LAPTM4A (lysosomal protein transmembrane 4 alpha)
- NLRP10 (NLR family pyrin domain containing 10)
- NLRP4 (NLR family pyrin domain containing 4)
- NLRP5 (NLR family pyrin domain containing 5)
- NLRC3 (NLR family CARD domain containing 3)
- TGIF1 (TGFB induced factor homeobox 1)
- CYREN (cell cycle regulator of NHEJ)
- MUC7 (mucin 7, secreted)
- KCNQ4 (potassium voltage-gated channel subfamily Q member 4)
- FBXO11 (F-box protein 11)
- PJVK (pejvakin)
- VIM (vimentin)

Set: Petrositis
